Organism: Homo sapiens
Source: LncTarD

Positively regulated targets (1):
- MAPK1 (mitogen-activated protein kinase 1): Intervertebral disc degeneration, cell proliferation(-); PMID 29257270

Regulator (lncRNA or gene): FAF1 (Fas associated factor 1)
